Disease: Alpers-Huttenlocher syndrome
Species: Caenorhabditis elegans
Database: Alliance of Genome Resources disease annotations
Description: A mitochondrial DNA depletion syndrome that is characterized by a clinical triad of psychomotor retardation, intractable epilepsy, and liver failure in infants and young children, and has material basis in autosomal recessive inheritance of homozygous or compound heterozygous mutation in the nuclear gene encoding mitochondrial DNA polymerase gamma (POLG) on chromosome 15q26.
Identifier: DOID:0080122
Synonyms: Alper's disease; Alper's syndrome; Alper disease; Alpers' disease or gray-matter degeneration; Alpers diffuse degeneration of cerebral gray matter with hepatic cirrhosis; Alpers disease
Parent terms: is a autosomal recessive disease; is a mitochondrial DNA depletion syndrome; is a cerebral degeneration; is a liver cirrhosis; is a mitochondrial encephalomyopathy; is a Demyelinating Autoimmune Diseases, CNS
Evidence codes: IEA electronic annotation

Associated genes (1):
- polg-1 (DNA-directed DNA polymerase): implicated via orthology, IEA based on MIP1 (Sce), POLG (Hsa), PolG1 (Dme); IEA based on POLG (Hsa), Polg (Rno)
